lateral group of nuclei, left, ventral division
Homo sapiens, Harmonizome dataset Allen Brain Atlas Adult Human Brain Tissue Gene Expression Profiles

Set type: tissue
Association: gene-tissue associations by differential expression of gene across tissues
Measurement: gene expression by microarray

High expression (706):
POLRMT TMEM50B CHRNA2 FAM110A SPHAR FSTL4 MAP4 PALM2AKAP2 FAM20C FAM20A OSBPL5 RGS3 CELF2 NEXN CLMN PRKCH RGS16 LOC440434 HSPA12A CARD11 KIAA0232 ASCL2 SPATA22 INPP4B ADARB2
TMEM65 MARCHF3 MYH7B STK35 RORA LRRC66 NFASC PLEKHG1 SLC35C1 ADORA1 TAFA4 DPP3 RAB4A ABHD12B METRNL PCP4 GSG1L TESK1 TANC1 LHFPL3 EPN3 TBC1D16 MRAP2 SUOX UBL4B
HARS1 ANKRD9 PTPN3 BRI3 MMP15 SESTD1 SHISAL1 ZDHHC22 MIMS2 AMOTL1 CIT CILK1 CASQ2 SH3KBP1 COL4A4 TMEM41A SHOX2 LY6S-AS1 ELAPOR2 NMT2 MAP4K2 ASAP1 TGOLN2 C2CD2 COPS9
TMEM131 CPNE7 CHRNA4 CACNA1G PROX1 PTAR1 LOC100129781 CNKSR3 CREG1 EQTN TGFBR2 LRTM2 DBNDD1 KCNQ3 NOG CHST2 ATAD2 RASSF5 ABCB10 GRAMD2A ATP10A CYLD RTTN CDADC1 COL4A3
TNFAIP3 OTUB2 PLAUR LYPD5 BUD31 SEZ6L STK24 STXBP6 RSRC1 PDGFRL GTF2IRD1 GDPD5 NKD1 FLJ32790 PAQR9 FZD8 SLC16A6P1 HABP2 RDH12 UNC5B-AS1 GSR ZBTB1 NTNG1 PTPN4 CNTN4
SLC19A4P GALNTL6 B3GLCT TMEM108 LRRC49 MCF2 PTPRM CRH MYF6 NUDT22 TMEM184C DTX2 SLC23A2 SMCO2 CD247 ST8SIA6 HCN4 FRAS1 DEPTOR VOPP1 MEI1 GOLGA2P10 ABCA6 GDF10 KCTD17
TRPM4 RGS8 AIRIM ADCY8 TPD52 TCF7L2 RILP ETHE1 GALNT14 KDM7A-DT EME1 SMPX CARD14 COLGALT2 OPRL1 ENPP5 COL10A1 ARSA KDM7A HMCN1 GALM SLC24A3 RASGRP2 UBTD1 ITSN2
RASSF3 TBK1 FAM149B1 GFM2 ELMO1 TP53I3 OC90 CHAC1 SPOCK1 INPP5A KLHL41 STPG1 GABBR1 VANGL1 HMBS OPN1MW MATN3 NADSYN1 FZD9 UXS1 RBM19 CACNA1C ATP2A2 DHRS4L1 WNT3
TEDC2 HRH3 VAV3 OXGR1 TINCR DENND2D NTAQ1 SULT2B1 DPYS ADA TAP1 EML4 FAM53B PFKFB2 KIFC3 SLC25A40 BCHE DHX36 GPR4 ADGRD1 LRCOL1 LRRTM1 KITLG MAMDC2 PITPNM1
DEFB1 CAPN13 MANEA MYO1B STK38L SAMD5 CHRNA3 NARS1 QTGAL SLC5A6 PCDHB10 THSD4 PRSS23 TLK1 RELL2 PCOLCE2 MRPS12 HEBP2 SLC25A10 RAP1GDS1 RNF167 CYFIP2 PTHLH RSU1 PPM1J
TSPAN2 RETREG1 R3HCC1 AIFM1 HCFC1R1 PTPRJ JAK1 ARHGAP18 CACNA2D4 SLC16A6 SLC7A8 ADAM23 LINC01260 ZDHHC14 IL1RAPL1 CPSF3 MRPL12 NSUN3 ABCA9 MPDU1 MID1IP1 ITGA6 ATP2C1 DHRS4 ANKRD34C
ATP6AP2 MEX3B SYNDIG1L SLC17A6 TMUB1 CPLX3 AFG1L APH1A ZNF423 DNER SRPRA TRMT13 ZFYVE19 CDS1 NDUFS1 ABHD12 ENTREP3 RUNX1-IT1 MFSD11 PIK3CD CDCA5 ARID5B HSD11B1 MGC12916 LILRB3
ISM1 TMEM127 HOMEZ PEPD NDUFB9 ADRA1D SLC35B2 CD82 USP31 PYGM DEXI CTSC CRYGD GNL2 DMBX1 AMZ1 HTR7 EEF2KMT EPS15L1 IDI1 CHRNA5 NOTCH4 CCND1 AGFG1 CYP27A1
HARBI1 BDH2 DACT3 TANGO2 DEFA5 ATOH8 KIAA1755 NOD2 PTGER4P2-CDK2AP2P2 WNT6 ETFB TEAD4 SNX9 LRP8 FGF13 PLS1 KAZALD1 TNFAIP2 ANGPTL6 FUCA2 FAM86B1 SLC27A4 LEF1 PPFIBP2 MMACHC
MTOR RNF220 FANCF ST3GAL4 EFNA2 ADGRA1 ARG2 SEMA6A GRIP2 RUBCNL SLC2A13 ABTB2 CYP27C1 DMBT1 ARHGAP44 SPHK2 FAM199X MCUR1 LACC1 SHISA4 KIAA0319 CTNS SHISA9 TBC1D2 GCLC
SLC35A2 TNFRSF21 ESRRA DECR1 TRNP1 HMGXB3 GPR161 CENPN IFI27L1 SLC47A1 TIPARP COX7B SUN2 HCN2 PITPNA TAF11 TRPT1 GNL3 CBX4 GIPC1 SLCO4A1 PPFIBP1 FAM3A ADIPOR2 RAB29
B3GALT4 PDCD5 SURF4 MLYCD ETFDH SLC61A1 NMNAT1 ERG28 WNT2 TMEM229A SIL1 PITPNC1 RAB11FIP5 TMEM235 EXTL2 PCDHB7 MRPL27 DIPK1C FKBP2 NEFM FAM86B3P ENAH HHATL NTS ZMAT4
LZTS2 ISG15 CYP2J2 GPR108 EPHX1 ADCY3 KGD4 GPAT2 STS SETD7 MYOT SH3PXD2A NUDT18 LYPD6B CNTN2 RHOBTB2 E2F7 CASP9 RNH1 HMGCL RASL11A PTGDS PHACTR2 ETV6 PKD1L2
WLS LAP3 STN1 ZFHX3 CD226 ORAI3 SOX14 ATP6V0B SPTSSB ACSL3 C6orf47 GATD3 FRMPD1 SIK3 FAM222A CLTCL1 NEU4 SCN1A ASIC4 IRAG1 SLFN11 GOLGA2P7 DIPK1B NEK3 CTR9
TBCB RABEP2 PEX7 FAM135B F11 CBX2 PARP1 UBE2A PCK1 COPS5 GPRC5B CREB5 KNDC1 MTCH2 SOX10 USP40 TMEM141 VPS26C KTN1 ABHD11 GPR85 LOC440181 PLEKHA7 NDUFAF3 DIRAS1
FAM86C1P BEST1 RGS19 SLC35E3 SUSD2 TCEANC2 N4BP3 NSMCE2 RABGGTA PLCB4 ARL6IP5 ILDR2 INHBB ZWINT FER1L4 CMTM5 DKK2 TCF7 KCNK13 CRTAC1 PAQR4 NDRG1 VEGFC CDK16 POFUT4
AGMO CTNND1 PLEKHJ1 STMN4 NEFL IKZF1 NPL C11orf24 PEAK1 PSMB4 SSR3 ANO4 OPA3 BTNL9 CCBE1 SHISA6 PNPT1 RELCH KLHL7 RPEL1 HDAC9 DYNC1H1 PLEKHG4B HMMR MANF
LRRC39 RCAN2 ADM ABTB3 LHX9 SLC35F6 SESN3 USP5 CCN5 KEAP1 AIFM3 FCHSD1 CYTH1 TEX30 C1orf53 DOLPP1 MKRN3 RHOU RRS1 C6orf136 DAPK2 CA12 ALG3 CALML3 CNTNAP5
IMPA1 AHNAK2 CPQ RASSF4 QARS PEX11G CPNE4 NDUFS3 ISCA2 THAP10 LOC149351 CYSRT1 FAM169A CTTNBP2 HS3ST5 CAV2 CEND1 ANXA6 SYT15 FZR1 SOCS6 SILC1 MAPKAPK2 SLC16A14 ZNF260
SLC35D2 FAM184B CCNB3 CIAO2A EYA4 SIKE1 APBB2 TARS1 NFS1 PRICKLE1 SIPA1 PTDSS2 COX5B RSPO3 NSDHL TUBG1 BCL3 INTS9 CDC42BPA SRD5A1 HAPLN4 ACR MRPL15 PHLPP1 LOC100270746
SGMS1 RHBDF1 NDC1 PPP1R14B PLEKHG3 LCNL1 GPA33 RRP9 ATP5MC3 CKMT2 IGFBP1 RETSAT SLC2A6 CLEC2L LACTB2 TENM4 POLR1G TPP2 ACAA1 PPP3CC PIGW NDST1 ZAP70 GARS1 RAB3GAP2
SYVN1 RAB6D TRIM21 ROBO1 TDRD7 LMTK1 SYAP1 OR7G1 DMRT2 MOCS1 ZBTB3 STC2 GSTZ1 SLC25A15 ITPR3 RHNO1 TAX1BP1 OSBPL2 TSPAN14 REEP5 RBBP9 ZZEF1 RECQL5 RASD2 NFKBIB
DNASE1L3 RNF14 CDH6 PIGV NDUFA6 SLC43A2 SACS RCC2 BRMS1 CPNE9 CEACAM22P PPM1E SCRN3 SLC4A2 HS6ST2 MRPL21 ALKBH5 ESRRB MRPL34 POMT2 EPHA8 PDE4D RCBTB1 PDIA6 CDKN2A
SLC6A13 SLC8A3 POLR3D AGPAT3 MTMR7 DOHH

Low expression (472):
GSTM3, ZNF711, CNR1, GSTM1, ESD, ZNF578, C17orf107, PLEKHO1, STXBP5L, NIPSNAP3B, MPPED2, BRINP3, H4C4, TNIP3, FABP7, WDSUB1, PRRT4, RIPOR2, RPL6, JAK2, FNDC9, LDAF1, ZNF454, GPD2, RFC3,
PALS2, TWF2, ZNF256, EPHA7, THRA, ASS1, PTGR1, LINC00623, PPM1K, ZNF154, RAB3B, MED6, EML6, GPX1P1, ZNF483, PALM3, GNG4, NPAS1, C8orf34, NEBL, CPLX2, PIP5K1B, AIFM2, GPX3, GALNT16,
CTBP2, HGSNAT, SLC4A11, HTR1E, GSTM4, UTP23, NDST3, H3C7, SRSF10, HS3ST4, LRRC37B, GSTM2, DDIT4L, TMEM200A, WDR5, PIAS1, KCNH7, CD24, H4C5, SSTR2, PRRT2, RARS1, MCF2L2, SNTG1, PKIA,
KIDINS220, KRABD4, ZNF267, EIF3E, UNC5A, PRKAA2, BAIAP2, NAA35, ETNK1, PSIP1, DOC2A, MICAL1, ZDHHC8BP, RPL23, RAPH1, RFX3, ALG10, CDRT4, CALHM1, ERBB4, CCNO, H3C4, PAFAH1B3, SHF, ZNF709,
RPS24, ZNF829, CALN1, FBXO25, JUND, NEGR1, REV3L, ANKDD1A, KCNG1, NPTX1, ALDH1A2, RYR2, EPB41L4B, ECRG4, B3GNT4, DRAP1, GRM8, SPARCL1, ZNF789, EXT1, DIS3, PKP2, CEP57, CYB5D1, NEURL1,
LINC03124, ZFAND1, RPL13AP3, BAIAP2-DT, ITGA7, NUMB, AP1S2, CCDC149, ABLIM3, SGSM1, GSE1, PPIL4, ABHD18, SORBS1, LOC646517, GPX1, PRKG1, ZNF639, GOLM1, SUPT16H, ZNF391, SSBP2, UBASH3B, KBTBD11, MFSD8,
MMP16, LOC100128239, ADAMTS16, GABRG3, SLC27A2, EXO5, TMEM178A, RBM12, ZNF625, FIGNL2, ZC3H14, CNOT6L, ZNF519, ADAM20, ZDBF2, PEG10, RGPD4, SNCA, DAB2IP, NTRK3, GSTM2P1, IPO7, NUDT11, PRSS2, ZNF331,
PRKCI, CLEC4G, TCEAL9, ZNF382, MAD2L1, EIF2B3, MAN1A1, HMGN1, RAE1, H4C8, NSD3, DHDH, RPL35A, TSPAN33, DNAH2, NFIB, LRRC37BP1, CUL4B, NUPR2, SLITRK4, BCLAF1, ZNF334, ZNF780B, LORICRIN, ABCA11P,
KNSTRN, ADRA1A, H4C14, ARIH1, SCGB3A1, METTL5, RNASEH2B, DUSP11, LOC100133211, SLC17A7, SLC38A6, RPL14, GOLGA8O, ENO1, RIMKLB, SAXO2, SEMA3A, LOC100129321, IDNK, RPL7, GMCL2, NOS1, FAM153A, RPL4, INO80C,
TRAF3, ANKRD36BP2, LOC643201, KCTD20, IL27RA, SETBP1, PNCK, NANOS1, C5orf34, GSTM5, GFRA2, RCN1, ST6GALNAC5, SELENOM, KCNG3, PCSK5, CSGALNACT2, USP44, PARGP1, LOC644662, EPCIP, NEUROD2, CCDC177, KCNK10, TMEM263,
SMG1P2, CCDC183, ZNF736, IER5, GRPR, MTARC1, RPLP0P2, HGD, PENK, TMIE, KIF27, TRAPPC6B, GOLGA8A, XKR6, STAC2, ZNF10, SPRR2G, TMEM74, ZBTB24, PAIP1, TMEM106C, BOD1, ACVR2A, EIF3M, GPR176,
SNHG8, AFAP1, ZNF302, ARPC2, RYK, LRRC2, ADRA2C, CCDC181, INSM1, ID2, POU2F2, FOXP4, EFNB2, GOPC, NPR3, HERC4, FOSL2, ZNF808, SPINT2, CBFA2T3, MARK2, DACH1, TXNDC12, SYT14, ZNF416,
CYTH3, FHAD1, SCN3A, PMS2P4, OBI1, CFAP91, HCG18, TBC1D1, PTPRU, ZNF141, DIAPH1, PTTG2, F12, CRYM, FAM13B, RTL1, PLPBP, RFC5, LYST, HAPLN1, GREB1, RUNDC3B, ZNF492, ANKRD20A11P, N4BP2,
FGD1, SARNP, SMYD3, LOC729973, TEX10, LYRM2, CAND1, ZNF479, ARHGAP26, MEIS3, ARHGEF17, WDR19, MXD1, SNHG29, ZSCAN12, PGBD3, NWD2, FAM117B, CRABP2, KIAA0753, H2BW4P, HNRNPA1P33, RPRML, UBE2Q2P1, OTOGL,
GFOD1, EML5, KBTBD8, LAMP5, ZNF780A, ZNF733P, SGCZ, RAP1GAP2, ADGRV1, NR4A2, SAMHD1, LIPI, CHMP5, DGKA, VSIG8, LOC100049716, PSPC1, CTSB, SCN5A, TSPYL3, CEP89, CACNA2D2, PRSS3, DMKN, NACAD,
RESP18, ING2, KCNT2, EPB41L4A-AS1, TRPC4, CHGB, PHACTR1, DAB1, GRIA1, LOC100132304, RPSAP15, SHROOM3, PLGLB2, GPC4, NPM1P39, TRIM17, SGCG, IGFBP4, FKBP11, STXBP5, NR2C2, FAM13A, SMARCA1, PRSS3P2, FLJ45248,
KCNQ5, CSNK1G3, CNTNAP3, EAF2, UNC5CL, DMC1, CIRSR, CDK13, ATP9A, NBEA, H2BC15, PTTG1, CACNB3, SUSD1, NUMBL, SLIT1, MAPK13, ZNF614, EGLN1, CHST5, UTS2B, SERTAD4, ZDHHC18, NFAT5, ZNF253,
CRIP3, FAM228A, MAP3K21, WDR17, GCOM1, MARCKS, ANKRD50, PAPOLG, ZNF626, L1CAM, ACADL, EIF5, MARCHF9, EPB41, CYP26B1, PPIL6, FBXO11, IPO8, SCG3, RAB12, BRWD1, RPL15, TRERF1, VAT1L, ANKRD49,
CNOT9, NCK2, HEXB, OSCAR, ZNF417, LGI2, SP8, TRMT11, EIF3L, POFUT3, TMPO, CFAP44, MARCHF6, MRPL42P5, N4BP2L1, PDE3B, ZNF658, PJA1, STAMBPL1, ARB2A, TET3, LRRC9
